Factor: NC2beta (Negative Cofactor 2beta)
Species: Drosophila melanogaster
Database: GTRD 18.06
Method: at least one ChIP-seq meta-cluster of the factor in the promoter, -1000 to +100 bp from the transcription start site

Bound genes (1025):
Keap1, mrj, CG8620, CG2930, CG1785, baz, RpS9, caly, Tina-1, Nadk1a, Eip75B, CG1635, dre4, CG13185, t-cup, ppk29, Adk2, eIF3c, Tsp3A, RpL8, NC2alpha, alpha-Catr, Uhg2, ed, Try29F,
Hsp83, ninaG, eEF1gamma, RpL24, lncRNA:flam, CG7988, SuUR, Mybbp1A, CG33116, chrb, Cap-D2, pre-mod(mdg4)-AB, CG1105, CG43293, unc-5, Alh, CG5254, Sirt2, MED15, Mpc1, CG32022, CG15118, RhoGDI, RpL37A, PNPase,
mRpL4, Bdp1, CG17129, Rme-8, mask, Vav, RpS8, snoRNA:Me18S-C1096, Charon, lncRNA:CR44895, CG8490, CG13101, Lectin-galC1, RhoGAP93B, CG9147, Elp5, P5CDh1, Mer, RpS6, CheA56a, rho, r2d2, RpLP2, Vha55, snoRNA:Me28S-G3255a,
CG18809, stg, CG14434, CG1792, CG43658, Pex11ab, sti, CG17490, P5cr, snoRNA:Me28S-U2134b, CG32808, Dys, yin, CG32767, snoRNA:Psi18S-1295, CG7099, Dyro, shn, pre-mod(mdg4)-C, RpLP0-like, SMC1, CG18128, nanos, CG2698, snoRNA:Or-aca2,
Jupiter, mir-9378, Lon, Dph1, asRNA:CR43470, Dus3, brat, CG33792, GlcAT-S, CG5541, RpS28b, Mrm2, CG13531, CG31855, cg, mRpL41, CG34140, Vha68-2, goe, CadN, snoRNA:Or-CD11a, Gmd, RpL13A, Ppa, Dph4,
dnc, CG18011, lncRNA:CR45668, CG43295, CG31808, Hrd3, CG1907, CG14762, Mtl, CG42699, TfIIA-S, CG4927, Nacalpha, lncRNA:CR44339, pre-mod(mdg4)-AD, snoRNA:2R:9445410, AANATL7, fkh, CG2656, amon, CG6345, snoRNA:Psi28S-1232, CG15111, pre-mod(mdg4)-E, Fbxl4,
CG12935, Spase22-23, mRpS10, magu, cbt, Pkc98E, Obp99b, AsnS, Ire1, CG7130, sea, mys, brm, bigmax, Fbw5, lncRNA:CR44723, Sox14, CG8132, Pus1, mlt, Kap-alpha3, asRNA:CR45804, CG10602, lncRNA:CR43130, RpL18,
mir-303, GCS2beta, CG1607, Rbsn-5, lncRNA:CR43399, Smg5, fok, FBgn0259700, CG1677, CG11444, fws, RpL32, CG8036, CG11882, CG15390, sgll, CG1943, lncRNA:CR44651, org-1, CG8389, eIF1, WASp, snoRNA:Psi28S-3327a, scaRNA:MeU5-C46, Ten-a,
fal, smg, Cbl, CG1309, DUBAI, Bka, RpL35A, RpS16, CG14805, Polr2H, pico, CG6592, EloB, CG8414, TRAM, Vps60, dmt, eEF2, RpL23, Art3, heca, bun, HSPC300, Trp1, Or88a,
CG13334, Tob, wrd, CG14710, mRpL47, MED4, MEP-1, eIF6, nxf4, CG31174, Mic26-27, CG14817, RpS21, polo, RpL41, TppII, RpL12, CG5087, CG13501, FBgn0259705, rumi, PDZ-GEF, APP-BP1, Shark, CG6693,
CG31145, garz, Claspin, RpL26, tank, Oatp30B, CR33222, Gprk2, lncRNA:CR44127, Gs2, REPTOR, CG9641, sick, lncRNA:CR42794, Ns2, Rtnl1, CG42379, CG18549, snoRNA:Me18S-A425, FBgn0036999, CG15120, Pdrg1, sds22, pbl, Coq4,
Nup154, muskelin, twz, Dic1, CG13896, Csl4, P5cr-2, CG34290, nej, tzn, Son, beta-PheRS, CG7849, RanGAP, Gapdh2, Gmppb, CG17260, Lamtor3, edl, Rdh1, msn, Ing5, PTPMT1, lncRNA:CR43900, CG9356,
MESR4, snoRNA:Psi28S-2444, Lmpt, CG4586, RpL17, snoRNA:Me18S-A1576, Vha16-5, CG17982, snoRNA:Psi18S-1275, Inx7, snoRNA:Me28S-G980, CG10338, CG15747, px, Doa, CG12929, Herp, plu, Atf3, snoRNA:2R:9445205, Setd3, Or9a, Pi3K21B, CG33169, NimC4,
rdgC, lncRNA:CR44994, RpL37-1, CG14795, CG9004, Hsp27, Snx3, snoRNA:229, CG15514, lncRNA:CR45650, Syx4, CG2921, Hrb87F, SsRbeta, cnir, RpL36, CG32075, CkIalpha, CG4820, fs(1)h, CG32176, snoRNA:Psi28S-2648, puc, RpL38, CBP,
csw, Kdm3, CG10600, mars, GstE13, CG9776, CG13390, yem, CG44286, ifc, CG3857, RpS30, Tcs5, RpL27, eIF2Bbeta, CCHa1-R, sut1, arr, CG13901, Hr96, FBgn0086031, CG3009, RapGAP1, Adck1, Vha100-2,
cpo, CG3587, fliI, CG12402, RluA-1, Msp300, hppy, RpL7, CG12851, bon, Arl1, pre-mod(mdg4)-U, CG5515, CG2790, CG17726, Cam, Megf8, Ino80, slv, mir-982, snoRNA:U49:66Db, CG31211, Ufsp1, Rcd4, B52,
ball, Hpf1, CG3588, Ent2, lncRNA:CR44762, bowl, mRpS23, CG3548, CG2059, Ugalt, lncRNA:CR44814, Alp12, CG7881, tRNA:His-GTG-1-3, lncRNA:CR44867, CG5953, Kah, Sry-delta, CG7841, Jwa, His2Av, lncRNA:CR44763, Elp6, CG16903, hdm,
CG42381, CG6565, sky, lncRNA:CR45588, CG17271, RpL30, CG14100, ND-MWFE, Mur2B, Fkbp14, pre-mod(mdg4)-AE, snoRNA:Me28S-A774b, TTLL5, CG32486, Dus2, POLDIP2, CG7183, CG6415, CG8306, mRpL23, Idh3b, CG1774, CG11779, RpS2, Unc-76,
CG10479, CG42613, Ufc1, Hmbs, Alg3, bcd, CG42837, cuff, CG4101, CG8188, RpL11, PCNA2, bbx, lncRNA:CR32660, Tpr2, spg, lncRNA:CR44619, CG5611, RpS4, asRNA:CR43467, Gpat4, Sesn, Hmu, CG3792, vig2,
tRNA:Ile-AAT-1-9, CG14610, CG45064, CG32982, pre-mod(mdg4)-X, asRNA:CR45305, lncRNA:CR43126, prage, snoRNA:M, CG3764, CG43345, sdk, CG12316, Uhg4, asRNA:CR44065, E(bx), FBgn0259704, GlcT, eIF3a, asRNA:CR44512, mts, Dpit47, yki, Nopp140, bbg,
fray, a, Set2, Hsc70-3, AP-2alpha, T48, CG5098, Piezo, Sptz, Ufd4, CG12643, RpL23A, bves, lncRNA:CR44700, CG10555, Srp14, tmod, CG31223, Abl, ben, CG11180, eyg, CG3626, Ets96B, alien,
Rack1, Apc, lace, CG8788, Mad, CG8135, Arp3, tral, zf30C, Cht7, asRNA:CR43425, tRNA:His-GTG-1-2, chif, crp, CG1888, Ip6k, Karybeta3, CG45101, CG11309, CG42353, Tsp42El, kibra, Reph, pre-mod(mdg4)-W, CG3163,
CG7668, Ip259, CG11151, grsm, CG7029, RpS19a, CG7006, RpS15, CG3776, CG5823, snoRNA:Psi28S-1153, PolE4, CG3918, anchor, eEF1alpha1, MAPk-Ak2, jigr1, Muted, Rok, RpS3A, Mkk4, mRpS16, RpL5, CG7071, CG30010,
wuho, CG5757, NaCP60E, sgg, Ugt36D1, Mtch, moody, lncRNA:CR44222, RpL10, Vha16-1, CG4294, BBIP1, HmgZ, RpL19, CG12299, Toll-7, CG17221, yps, CG5535, asRNA:CR45682, RpL22, Vps36, aru, mtSSB, sta,
cact, CG7694, CG14968, chn, SkpA, Trmt6, RpL28, l(1)G0320, lncRNA:CR45444, out, FBgn0028336, CalpA, RpS18, trbd, eEF5, FAM21, Ripalpha, pre-mod(mdg4)-V, PAN3, Gyf, Mppe, CG8841, bark, CG43346, Su(P),
MED30, snoRNA:Me18S-C1831, Ptpmeg2, CG10898, Ccz1, RpL36A, RhoGAP16F, Spc25, mbl, CG6550, Nct, CG31789, OtopLa, ph-p, CG42340, snoRNA:Or-aca5, Dpp10, CG33170, Btk, CAP, PAPLA1, FBgn0037010, MFS18, pdgy, bgcn,
ATPsynF, lncRNA:CR44503, CG2004, Ac78C, sff, jar, tRNA:Tyr-GTA-1-7, CG2211, CG3902, Hacl, CG5131, EloA, snoRNA:Or-CD11b, Hmt4-20, ArfGAP3, msk, RpL27A, Acbp1, Sirup, snoRNA:Psi28S-2626, CG13887, p53, Phs, dap, Pde6,
FBgn0259234, Apoltp, Lk6, CG11723, CG5335, CG8908, papi, Tbcd, lncRNA:CR43626, CG5114, pkaap, Spec2, CG7639, bnl, frc, inc, vri, CG3165, CG8360, CenG1A, asRNA:CR45928, CG8176, CG12096, CG14965, FoxK,
CG30122, CG17294, stops, Mtap, CG42380, jp, Liprin-beta, CG10628, CG34126, CG31957, Cyp6u1, CG10413, mir-282, Cyt-c1L, Stt3A, MED27, RpL34a, Ubc6, GatA, Pglym78, ds, CG1812, elm, Neos, Irbp18,
snoRNA:Me18S-G1620, lncRNA:CR45643, shot, CG42260, snoRNA:Me28S-A982a, stwl, CG9471, psq, CG10383, snoRNA:U14:30Eb, CR15345, FBgn0028974, mthl14, FBgn0037636, Pgm1, Shc, CG2246, mAcon1, for, lncRNA:CR44966, promL, ND-ASHI, mrt, dpa, FBgn0260441,
hts, E23, CG3085, l(2)gd1, CG8034, Rev1, CG4497, CG9399, lncRNA:CR45906, RpS25, par-6, SerRS, Aptx, Polr2F, CG5805, CG1965, CG33725, lncRNA:CR45321, pre-mod(mdg4)-Y, Jarid2, lncRNA:CR42657, CG10660, CG13921, RpS15Aa, RpL3,
HemK2, Ciao1, Act5C, CG12194, Svil, CG6073, smp-30, CAH3, l(3)L1231, Chro, CG32115, CG1354, Tnpo-SR, snoRNA:Or-CD11c, CG1074, bys, Rnp4F, rdx, RpL9, Regnase-1, snoRNA:Psi18S-1377a, snoRNA:Psi28S-2949, FBgn0032361, Ctl2, CG11857,
CG18661, ced-6, Ssl1, lncRNA:CR44366, InR, asRNA:CR45908, CG43736, mir-4981, CG4360, Mkp, Bub3, CG6511, RpS27A, CG17834, CG14853, lncRNA:CR31044, CG9662, ND-24, CG8004, Src64B, Pal1, snoRNA:Me28S-A774a, Mnat9, 14-3-3zeta, snoRNA:U14:30Ea,
RhoGAP19D, snRNA:U6:96Ac, Kank, CG4440, psidin, RpS7, CG4049, RpLP0, hpo, Hex-A, sls, blw, gro, Uch-L5, Z600, CG14645, qkr58E-3, RpL14, lncRNA:CR45168, Fib, pds5, Hsp68, CG32448, chb, Seipin,
CG3358, RhoGAP71E, lncRNA:CR33218, CG3104, CG5916, larp, cm, tRNA:Trp-CCA-2-2, Ugt35D1, scyl, CG31431, scaRNA:MeU1b-A234, MFS10, tRNA:Gln-TTG-2-1, Reps, Brf, PIG-L, Phyhd1, CG8353, Atpalpha, Rtf1, RpS27, Ptpa, Gcn2, RpL18A,
CHMP2B, Nup37, Snapin, CG33932, Rpp20, cindr, Fhos, mir-308, RabGGTa, snoRNA:Me28S-G3253, lncRNA:CR34335, Boot, Fem-1, CG32452, Rubicon, D19B, CG8079, ASPP, CG3552, Neb-cGP, Nelf-A, CG8320, Cad87A, snoRNA:U49:66Da, CG2993,
CG9743, JMJD6, Pax, Gdap2, lncRNA:CR43949, CG17896, Kmn2, corolla, CG1275, eIF2A, CG13392, htk, Atat, Sulf1, CG13085, dpr14, CG4829, RpL31, Hs2st, CG8372, PIG-F, tty, Fancm, COX6B, RpL34b,
lncRNA:CR31840, corn, CG3609, CG4116, snoRNA:Me28S-A2113, Reck, CG4098, CG11247, CG1998, didum, CG10947, CG3919, RpS23, RpS20, RpL4, CG1142, CG6785, BCAS2, Trmt61, sm, CG7943, CG45065, l(3)psg2, CG42327, CG3337,
Uck, Hexo2, CG17778, stc, jvl, CG16787, CG3698, CG4887, CG7737, snoRNA:Me28S-G2173, POSH, CG10366, lncRNA:CR44759, alc, IntS9, X11L, Nubp2, Tmem18, sloth1, CG7656, Adss, pck, Slu7, CG31510, gish,
CG15011, CG18622, lncRNA:CR44842, aralar1, CG4297, lncRNA:CR44810, PKD, Rho1, sloth2, RpS29, snoRNA:Psi28S-1175a, CG8892, Rad60, ro, HPS1, snoRNA:Or-CD8, snoRNA:Psi28S-2562, CG3437, tRNA:Tyr-GTA-1-8, l(2)k09848, Np, CG7148, sp3, spidey, Top3beta,
CG10565, Usp12-46, Bap60, rictor, lncRNA:CR44092, snoRNA:Me28S-U2134a, Lipt1, Nelf-E, elav, CG31998, CG10418, SLIRP2, CG13631, PIG-M, CG42671, Ykt6, nebu, CG15237, CG7632, EMC6, CG3253, ebi, CG7227, Df31, Nup160
